Organism: Homo sapiens
Source: Enrichr library PanglaoDB Augmented 2021
Set type: marker genes of a cell type
Resource: https://panglaodb.se/

Genes (136):
CDC50B, PTGES, GSTT1, HES1, PPL, CLDN8, APELA, NR3C2, B3GNT3, PLEKHA7, ADGRG1, OVOL2, FAM3D, TSPAN8, MAOA, SACK1B, RNF186, TMEM229A, SCNN1A, ACE2, TRPV5, ERBB2, LGALS3, EPB41L4B, OVOL1,
ESRP1, IL20RA, TMEM45B, PLA2G4F, DDR1, ATP2C2, TACSTD2, TMC4, ESRP2, CAPN13, TMEM178A, FZD1, CDH16, IRF6, LAD1, GPRC5C, SLC13A2, SLC5A1, ITGB4, PRR15L, KIAA1217, POU2AF3, S100A14, TSPAN1, AGR2,
CLDN3, TMEM61, SLCO2A1, VWA2, MYO5B, SCNN1G, PRSS8, PELI2, SMIM22, SLC44A3, ERBB3, CGN, GRB7, AZGP1, PCDH1, PLEKHA6, MYH14, TBCK, AVPR2, GPRC5B, FAM110C, FXYD3, TMPRSS2, EFNA1, NPNT,
SDR16C5, RAB17, L1CAM, C1orf210, ITGB6, NHSL3, AQP4, SLC2A9, AQP3, RBBP8NL, DSP, TFF3, SLC44A4, CDH1, TRIM29, EHF, ZBTB7C, CDO1, BTC, HSD11B2, ANO1, CBLC, SCNN1B, WFDC2, ACER2,
FUT3, AP1M2, KRT19, CLDN4, PRR15, EPCAM, TMEM125, KCNE1, AQP2, FZD7, ARHGEF37, EPN3, PROM2, PDZK1IP1, CELSR2, MAL2, KCNJ1, KLK1, COBL, CLDN7, CDS1, ELF3, RAB25, AGR3, PRSS22,
SOWAHB, BICDL2, FXYD4, ARHGEF16, GRHL2, C1orf116, C11orf52, STC1, PHACTR1, GATA3, FA2H

Set: Principal Cells
